amelogenesis imperfecta type 3B
Homo sapiens, Rat Genome Database disease ontology annotations

An amelogenesis imperfecta type 3 that is characterized by enamel that is reduced in mineral density and is thin, chipped, and absent in places and that has material basis in heterozygous mutation in the amelotin gene.

Identifier: DOID:0080243
Synonyms: AI3B; AMTN-RELATED CONDITION
Parent terms: is a autosomal dominant disease; is a amelogenesis imperfecta type 3
Evidence codes: IAGP association of genotype and phenotype

Genes annotated directly (1):
- AMTN (amelotin): IAGP from OMIM
